# Nat14

Organism: Mus musculus
Source: miEAA, miRTarBase mature

microRNAs (3):
mmu-miR-343, mmu-miR-692, mmu-miR-3059-5p
